# Prominent glabella

Organism: Homo sapiens
Source: DisGeNET, all sources
Class: Finding

Score 0.1 to 0.3 (14):
- CTBP1 (C-terminal binding protein 1)
- FBN2 (fibrillin 2)
- LETM1 (leucine zipper and EF-hand containing transmembrane protein 1)
- WHCR (Wolf-Hirschhorn syndrome)
- NSD2 (nuclear receptor binding SET domain protein 2)
- ALX1 (ALX homeobox 1)
- CDK13 (cyclin dependent kinase 13)
- NRXN1 (neurexin 1)
- ZEB2 (zinc finger E-box binding homeobox 2)
- CPLX1 (complexin 1)
- CNTNAP2 (contactin associated protein 2)
- NBAS (NBAS subunit of NRZ tethering complex)
- FGFRL1 (fibroblast growth factor receptor like 1)
- RSPO2 (R-spondin 2)

UMLS: C1860247
